Set: GOBP_GRANULOCYTE_MACROPHAGE_COLONY_STIMULATING_FACTOR_PRODUCTION
Species: Mus musculus
Database: MSigDB 2026.2.Mm, GO biological process
Description: granulocyte macrophage colony-stimulating factor production
Exact source: GO:0032604

Members (16):
- Camp (cathelicidin antimicrobial peptide)
- Cd84 (CD84 antigen)
- Il12b (interleukin 12b)
- Il23a (interleukin 23, alpha subunit p19)
- Il18 (interleukin 18)
- Syk (spleen tyrosine kinase)
- Gja8 (gap junction protein, alpha 8)
- Il17d (interleukin 17D)
- Ighe (Immunoglobulin heavy constant epsilon)
- Card9 (caspase recruitment domain family, member 9)
- Rigi (RNA sensor RIG-I)
- Il1b (interleukin 1 beta)
- Il17f (interleukin 17F)
- Tlr9 (toll-like receptor 9)
- Fcer1a (Fc receptor, IgE, high affinity I, alpha polypeptide)
- Isl1 (ISL1 transcription factor, LIM/homeodomain)
